regulation of defense response to bacterium
Dictyostelium discoideum, Gene Ontology annotations

Any process that modulates the frequency, rate or extent of defense response to bacterium.

Identifier: GO:1900424
Synonyms: regulation of defence response to bacteria; regulation of defence response to bacterium; regulation of defense response to bacteria
Parent terms: is a regulation of response to biotic stimulus; is a regulation of defense response; is a regulation of response to external stimulus
Regulates: regulates defense response to bacterium
Child terms with annotated genes: positive regulation of defense response to bacterium (1)
Aspect: biological process
Evidence codes: IEP expression pattern

Genes annotated directly (1):
- DDB_G0277071 (hypothetical protein): involved in, IEP PMID:19748467

Further genes annotated to more specific terms (1):
rpkA
